RPL18 (Homo sapiens): relations recorded in MSigDB transcription factor motif sets

RPL18 has its expression controlled by E2F1; E4F1; SP1.